Organism: Homo sapiens
Source: ChEA3 tissue library, muscle
Content: genes co-expressed with the factor in samples of this tissue

Co-expressed genes (300):
CLEC4F, ZNF768, TAFAZZIN, ALG1L1P, HOXA10, FLT4, SHMT1, PARP2, HIRIP3, CIMIP2B, ZNF703, PYCR2, USP21, VPS72, MLXIPL, FAHD2A, FUZ, SMOC1, COX7A1, SLC37A4, SCN1B, HSF4, CA2, SLC29A2, SNAI3,
UBL4A, MRPS25, ACADM, ZDHHC19, MRPL16, CA4, DHPS, SLC6A1, HADH, RET, TRIP10, NDUFB10, ABHD3, LBX1, FAM50B, FKBP3, PAQR4, HOXC9, CLYBL, ACADS, NOL3, RNF157, RSAD1, UCKL1, SEC31B,
GPT, GKAP1, ENSA, TRAP1, HYAL1, TDRD10, TRIM7, TMOD4, SMCO1, PPM1J, VDAC3, FXYD1, PLCD4, MAOB, CLCN1, DUS1L, GOT2, ACADVL, SLN, RP1-13D10.3, GPT2, LRRC66, VBP1, PLEKHH3, COX6A2,
RPP25L, DBNDD2, S100A1, MRPL38, MACROD1, CYP4F35P, H1-0, FUNDC2, TMEM150C, UBAC1, COQ9, SCML1, DNAJA3, TMEM143, PEBP4, CHCHD2, TLR9, SBK1, SLC25A11, ART3, NDUFV1, HIGD1B, ADSS1, KCNT1, SNRNP25,
ULK3, RPRD1A, NDUFS3, TNNI2, CNKSR1, MTLN, RNF220, MDH2, MED24, ECH1, HEXD, TBX1, RPL3L, ACAD8, NDUFB11, HAGH, IMPA2, C1orf162, DYRK1B, EEF1A2, HTATSF1, COQ10A, AKAP1, HJV, DENND4B,
ZNF76, ATPAF1, MTHFD1, GIMAP1, MRPS18B, CHAF1B, NDUFS2, MYOZ1, RNF128, HAX1, GIMAP7, MAMSTR, TRIM54, TMEM52, KCNA7, MRPS24, PFKFB1, CEBPG, CHCHD10, XTBD1, TCAP, EOLA1, ANK1, D2HGDH, SNRNP35,
SEMA6C, NFATC2IP, GNPAT, IMMT, LDHD, COQ6, GPIHBP1, ALDH5A1, HOXC10, LARGE2, TARS2, RBM17, ZNF784, TUBA8, PMF1, PGAM2, RP11-178C3.1, DUSP29, LSMEM1, LRRC20, RMND5B, DHRS7C, UQCRFS1, RPUSD3, ANKRD46,
MECR, NDUFA10, CKMT2, RASA4, RPIA, INTS11, PELP1, MYLK2, PANK4, PHKG1, RAD23A, MESP1, CKM, KIF25, PLPP7, COQ3, ST6GALNAC2, NDUFA1, SDHC, ECHDC2, MRPL34, IDI2, PPDPFL, ADHFE1, ECEL1,
CLIC5, RP11-451G4.2, STAC3, SUOX, DUSP13B, ASB12, COQ8A, MTARC2, ADIPOR2, CUTC, DHRS11, CHTOP, ECI2, FITM1, SMTNL2, UBB, CHCHD4, PERM1, METTL25B, ANKRD23, TMEM38A, ARHGEF15, ECSIT, PHYH, ATP5IF1,
NOXA1, ENO3, DVL1, TMEM273, CACNB1, SDHA, SPSB3, TUBA4A, ACYP1, MRPS9, GTPBP3, RPUSD4, GAMT, IGSF21, FASTK, PNPLA7, TNNT3, RTN2, EIF2B5, ASB10, CYC1, PPP1R1A, OSBPL7, NPRL2, MAPK12,
MRPS15, MAF1, FHL3, ZC3HC1, ATXN7L2, KANK3, C19orf47, RILP, CEBPZOS, TLE2, FAHD2B, CCDC28B, NDUFS8, NMNAT3, ARAF, DHTKD1, MAP2K7, PAN2, ARX, UBALD2, ACYP2, PDE4A, ENGASE, PLAAT1, DUSP26,
CAMK2B, APOBEC2, SGCG, ACO2, RP11-46I8.4, MTFR1L, TCF15, ETFA, RPA2, DGKZ, NIPSNAP2, PLIN5, GMPR, PACSIN3, LTAP1, FHOD1, CS, SDR39U1, KAT8, IDH2, PGM1, PTPN3, ACHE, TCEA3, SLC17A7

Transcription factor: FIGLA (folliculogenesis specific bHLH transcription factor)
